Organism: Homo sapiens
Source: ChEA3 tissue library, colon
Content: genes co-expressed with the factor in samples of this tissue

Co-expressed genes (300):
ALK, RASL11B, CD8B2, FGF20, SP5, FGF3, RBP1, NKD1, KRT74, NELL2, GABRA3, STRA6, MYH7B, TBXT, ADRA2C, PASD1, CRYGN, C1GALT1C1L, WNT6, EN2, MRPS36P5, KRT23, LIMS4, ERVMER34-1, BTG4,
AC090018.1, CST9, RP11-19J5.1, UROC1, CPLX2, AC087762.1, MUCL1, OR7E163P, SYK, APCDD1, KCNJ5, COL9A3, NGFR, DUXAP2, ASPSCR1, SRPK2, APEX2, PADI3, GLI3, CHRND, ANO4, JPH3, DKK4, RP11-69M1.1, PRR18,
S100A3, SLC48A1, FGF19, KRT83, MYMK, FOXL2, CST9LP2, RP11-485B17.5, GAD1, INHBB, CLPTM1L, LHFPL1, SP9, PSG1, SPANXC, SMIM10, LHX1, ZDHHC9, SLC1A5, DLL3, RASGRF1, CNPY1, SCN5A, DBH, TNP1,
CEACAMP7, GPX5, PRR9, ADAMTSL2, TMEM163, FAM43B, RASL10B, KRT75, SPATA19, CALHM3, ASB4, ETV5, CHST13, RIMBP2, ISM1, NSMF, CLSTN2, SMCO2, VWA2, CCT5, PRR20A, PRR20B, PRR20D, PRR20E, IMPDH1P4,
KCNQ5, TOP2A, CYCSP6, PSG10P, PRR20C, SLC7A8, RAD21L1, NMNAT2, PRDM13, AMOT, IGFL1P1, AOPEP, POU3F2, CEP72, AP1S2, LL0XNC01-116E7.1, GMCL1P2, FAHD2B, PIMREG, KLRG2, ZNF704, NKD2, SLC6A18, RAB39B, DLX5,
MAP7D2, RP11-666A20.3, MBD3L1, SSX19P, BMP7, TH, IRAK1, ZC3H11B, SOX1, CEP112, RP13-379L11.3, KRT71, NXF2, NXF2B, HES6, SCGB1D2, TRIP13, HMX3, SPTB, KIF26B, KIF4A, OR7E19P, CALML3, SLC25A24P2, SPANXN5,
KRT6A, RP13-77O11.11, TMEM198, DAMA-236L13.19, ACTN1, CST1, HOXC10, RBBP7, OBP2B, FOXQ1, WFDC9, LOXL4, PSG11, SOX14, UPF3B, ABTB3, MRGPRE, GNG4, CPSF4L, CHST11, RP13-77O11.12, NONO, METTL9, PPFIBP1, LRRC37A16P,
SLC2A3, PAX6, CUL4B, OBSL1, UBE2V1P10, ETV4, CEACAMP8, PADI1, SOX2, GDF1, SCRN1, MCM7, RP11-118M12.2, RP11-627D16.2, TENT5D, CBS, DLGAP1, GPR155, AC023347.2, SHOC1, H2BC14, PLA2G2E, ZDHHC22, PLEKHG4B, TNFRSF19,
MUC16, MYT1, KRT81, AC012512.1, SLC38A8, TAF9B, KRTAP3-2, RP1-81D8.4, PRAG1, KRT5, SYT4, YWHAQ, SH3BP4, KANK4, FGF18, MOSPD1, UBA2, SMC4, CDKN3, CENPO, SCML1, RBM20, GPAA1P1, DEPDC7, AKAP14,
RP11-98L5.4, ATP6AP1L, DCLK1, PNMA6B, EIF5A2, COLGALT2, AC119403.1, AC009237.17, AC009238.7, RRAGD, PDZD2, PPP2R2C, ABCD1, ISM2, NANOS1, NFE2L3, HOXC8, FTSJ1, BHLHE23, LRRC37A13P, ECEL1, RP11-432M8.21, TARS1, PJA1, PAM,
MSH6, ZIC1, MAGEB6, ZBTB33, POLA1, C17orf100, FBXO17, PPME1, L1CAM, RP11-510P12.1, SLC16A6, MYO10, H3C11, AC004967.7, AFAP1L2, FZD10, RP11-432M8.19, EDAR, HMGB3, PHF6, KCNH8, GJB1, TNNC1, HEY2, RP11-305F5.2,
LBX1, DBF4, AC108868.3, KREMEN1, CELSR3, EGR4, MAGED2, TCEAL4, ATP6V0A4, RP11-125H8.1, HOXB8, PCDHA3, OTOP1, OBP2A, CHRNB2, HOXC5, PCNAP4, DDIAS, USP11, DLX6, HMMR, PSG9, BCOR, CBY2, H1-9P

Transcription factor: GSX1 (GS homeobox 1)
